GO term: cellular response to N-acetyl-D-glucosamine
Species: Candida albicans SC5314
Database: Gene Ontology annotations
Description: Any process that results in a change in state or activity of a cell (in terms of movement, secretion, enzyme production, gene expression, etc.) as a result of an N-acetyl-D-glucosamine stimulus.
Identifier: GO:0097316
Parent terms: is a response to N-acetyl-D-glucosamine; is a cellular response to oxygen-containing compound
Aspect: biological process
Evidence codes: IDA direct assay; IMP mutant phenotype

Genes annotated directly (8):
- DAC1 (Dac1p): acts upstream of or within, IMP PMID:11298769; IMP PMID:11705974
- CCT8 (chaperonin-containing T-complex subunit): acts upstream of or within, IMP PMID:9846730
- EFG1 (KilA-N domain-containing central transcriptional regulator EFG1): acts upstream of or within, IMP PMID:11290709
- GCN2 (serine/threonine-protein kinase): acts upstream of or within, IMP PMID:22406769
- GCN4 (amino acid starvation-responsive transcription factor): acts upstream of or within, IMP PMID:22406769
- NGS1 (Ngs1p): acts upstream of or within, IMP PMID:29485686; IDA PMID:36723430
- NDT80 (transcription factor): acts upstream of or within, IMP PMID:20097739
- NRG1 (Nrg1p): acts upstream of or within, IMP PMID:20232156
